Organism: Danio rerio
Source: Alliance of Genome Resources disease annotations
Evidence codes: IEA electronic annotation

Associated genes (1):
- nphp3: implicated via orthology, IEA based on NPHP3 (Hsa), Nphp3 (Mmu)

Disease: nephronophthisis 3
A nephronophthisis that has material basis in homozygous or compound heterozygous mutation in the NPHP3 gene on chromosome 3q22.
Identifier: DOID:0111114
Synonyms: adolescent nephronophthisis; NPH3; NPHP3
Parent terms: is a nephronophthisis
